cadmium ion transmembrane transporter activity
Bos taurus, Gene Ontology annotations

Enables the transfer of cadmium (Cd) ions from one side of a membrane to the other.

Identifier: GO:0015086
Parent terms: is a transition metal ion transmembrane transporter activity
Child terms with annotated genes: P-type cadmium transporter activity (1)
Aspect: molecular function
Evidence codes: ISS sequence or structural similarity

Genes annotated directly (1):
- SLC39A14 (solute carrier family 39 member 14): enables, ISS

Further genes annotated to more specific terms (1):
- ATP7B (ATPase copper transporting beta)
